# glucocorticoid deficiency 4 with or without mineralocorticoid deficiency

Organism: Xenopus tropicalis
Source: Alliance of Genome Resources disease annotations
Evidence codes: IEA electronic annotation

A familial glucocorticoid deficiency that has material basis in homozygous or compound heterozygous mutation in the NNT gene on chromosome 5p12.

Associated genes (2):
- nnt (nicotinamide nucleotide transhydrogenase): implicated via orthology, IEA based on NNT (Hsa)
- LOC100490887 (NAD(P) transhydrogenase, mitochondrial): implicated via orthology, IEA based on NNT (Hsa)

Identifier: DOID:0061243
Synonyms: GCCD4; Glucocorticoid Deficiency 4
Parent terms: is a autosomal recessive disease; is a familial glucocorticoid deficiency; is a Adrenal Insufficiency
